Organism: Schizosaccharomyces pombe
Source: PomBase single-locus phenotype annotations

Genes whose perturbation gives this phenotype (5):
- dcr1 (dicer): dcr1delta (deletion, gel electrophoresis) PMID:20178743; dcr1delta (deletion, reporter gene assay) PMID:28541282; dcr1delta (deletion, transcript expression level) PMID:20062003
- ers1 (RNA-silencing factor Ers1): ers1delta (deletion, reporter gene assay) PMID:18658154
- rdp1 (RNA-directed RNA polymerase (RDRC) Rdp1): rdp1delta (deletion, gel electrophoresis) PMID:20178743
- cid12 (poly(A) polymerase Cid12): cid12delta (deletion, gel electrophoresis) PMID:20178743
- tas3 (RITS complex subunit 3): tas3delta (deletion, gel electrophoresis) PMID:20178743

Further genes annotated to more specific terms (11):
clr4, stc1, prp16, hsp90, chp1, mas5, arb1, dsh1, ago1, dri1, cdc20

Phenotype: siRNA absent from cell
A cell phenotype observed in the vegetative growth phase of the life cycle in which the amount of mature siRNA measured in a cell is too low to detect.
Identifier: FYPO:0006076
Synonyms: siRNA absent from cell during vegetative growth; small interfering RNA absent from cell
Parent terms: is a RNA absent from cell during vegetative growth; is a decreased siRNA level
Child terms with annotated genes: centromeric outer repeat transcript-derived siRNA absent (15); secondary siRNA absent from cell (1)
